GO term: negative regulation of vitamin D receptor signaling pathway
Species: Mus musculus
Database: Gene Ontology annotations
Description: Any process that stops, prevents, or reduces the frequency, rate or extent of the vitamin D receptor signaling pathway activity.
Identifier: GO:0070563
Synonyms: down regulation of vitamin D receptor signaling pathway; down-regulation of vitamin D receptor signaling pathway; downregulation of vitamin D receptor signaling pathway; negative regulation of VDR signaling pathway; negative regulation of VDR signalling pathway; negative regulation vitamin D receptor signalling pathway
Parent terms: is a regulation of vitamin D receptor signaling pathway; is a negative regulation of intracellular signal transduction
Regulates: negatively regulates vitamin D receptor signaling pathway
Aspect: biological process
Evidence codes: IBA biological aspect of ancestor; IEA electronic annotation; ISO sequence orthology; ISS sequence or structural similarity

Genes annotated directly (2):
- Snai2 (snail family zinc finger 2): involved in, IEA; ISO
- Kank2 (KN motif and ankyrin repeat domains 2): involved in, ISS; IBA; IEA; ISO
